Organism: Homo sapiens
Source: Harmonizome dataset GO Biological Process Annotations 2025
Set type: biological process
Association: gene-biological process associations from curated gene annotations
Measurement: association by literature curation

Genes (77):
ADAM17, ADGRG3, AICDA, AQP8, AXL, BLNK, CD4, CD79A, CD79B, CEBPG, CHD7, CLCF1, CLSTN1, CR2, DCAF1, DLL4, DNAJB9, FLT3, FLT3LG, FNIP1, GATA3, GPHRA, GPS2, HDAC4, HDAC5,
HDAC9, HHEX, IKZF1, IL10, IL11, IL2, IL2RG, IL4, ITGA4, ITGB1, JAG2, JAK3, KAT7, KIT, KLF6, LCK, LEP, LEPROT, LFNG, LMBR1L, LY6D, LYL1, MS4A1, MSH2, NFAM1,
NFIL3, NHEJ1, PAX5, PBX1, PIK3R1, PIK3R2, PIK3R3, PLCG2, PTPN2, PTPN22, PTPRC, PTPRJ, RABL3, RAG1, RAG2, RELB, RHOH, SLC25A5, SLC39A7, SOX4, TCF7L1, TOP2B, TOX, TPD52, VCAM1,
ZAP70, ZBTB7A

Gene set: lymphocyte differentiation
The process in which a relatively unspecialized precursor cell acquires specialized features of a lymphocyte. A lymphocyte is a leukocyte commonly found in the blood and lymph that has the characteristics of a large nucleus, a neutral staining cytoplasm, and prominent heterochromatin. (Gene Ontology, GO_0030098)
Link: http://amigo.geneontology.org/amigo/term/GO:0030098
